Organism: Mus musculus
Source: miEAA, miRBase Seed family mature

microRNAs (1):
mmu-miR-7067-3p

microRNA set: GAUUGCU
